microRNA set: PGBD4
Species: Homo sapiens
Database: miEAA, miRTarBase mature

microRNAs (82):
hsa-miR-4303, hsa-miR-6879-3p, hsa-miR-4453, hsa-miR-501-5p, hsa-miR-3135b, hsa-miR-655-5p, hsa-miR-2681-3p, hsa-miR-6787-3p, hsa-miR-577, hsa-miR-562, hsa-miR-4538, hsa-miR-5571-5p, hsa-miR-6785-5p, hsa-miR-6867-5p, hsa-miR-23a-5p, hsa-miR-3650, hsa-miR-3192-5p, hsa-miR-7847-3p, hsa-miR-4728-5p, hsa-miR-582-5p, hsa-miR-7106-5p, hsa-miR-6513-3p, hsa-miR-5697, hsa-miR-6740-3p, hsa-miR-7851-3p,
hsa-miR-6880-5p, hsa-miR-5093, hsa-miR-380-3p, hsa-miR-5698, hsa-miR-23b-5p, hsa-miR-122-5p, hsa-miR-6778-3p, hsa-miR-3924, hsa-miR-5004-3p, hsa-miR-101-3p, hsa-miR-411-3p, hsa-miR-619-5p, hsa-miR-574-5p, hsa-miR-6799-5p, hsa-miR-297, hsa-miR-143-5p, hsa-miR-4485-5p, hsa-miR-4722-3p, hsa-miR-4495, hsa-miR-500b-3p, hsa-miR-6747-3p, hsa-miR-4762-3p, hsa-miR-490-3p, hsa-miR-96-3p, hsa-miR-3978,
hsa-miR-1273h-5p, hsa-miR-4455, hsa-miR-30b-3p, hsa-miR-6814-5p, hsa-miR-3689c, hsa-miR-4695-3p, hsa-miR-6851-5p, hsa-miR-500a-5p, hsa-miR-504-3p, hsa-miR-3689b-3p, hsa-miR-6134, hsa-miR-379-3p, hsa-miR-3689d, hsa-miR-595, hsa-miR-567, hsa-miR-6736-3p, hsa-miR-3652, hsa-miR-6779-5p, hsa-miR-1976, hsa-miR-4279, hsa-miR-4772-3p, hsa-miR-149-3p, hsa-miR-6883-5p, hsa-miR-6727-3p, hsa-miR-6890-3p,
hsa-miR-150-5p, hsa-miR-6780a-5p, hsa-miR-3689a-3p, hsa-miR-511-5p, hsa-miR-6499-3p, hsa-miR-6807-5p, hsa-miR-4430
